# extrinsic component of postsynaptic density membrane

Organism: Macaca mulatta
Source: Gene Ontology annotations
Aspect: cellular component
Evidence codes: IEA electronic annotation

The component of the postsynaptic density membrane consisting of gene products and protein complexes that are loosely bound to one of its surfaces, but not integrated into the hydrophobic region.

Genes annotated directly (1):
- FGF22 (fibroblast growth factor 22): is active in, IEA

Identifier: GO:0099147
Parent terms: is a extrinsic component of postsynaptic specialization membrane; part of postsynaptic density membrane
